efflux transmembrane transporter activity
Escherichia coli K-12, Gene Ontology annotations

Enables the transfer of a specific substance or related group of substances from the inside of the cell to the outside of the cell across a membrane.

Identifier: GO:0015562
Synonyms: efflux permease activity; efflux transporter activity
Parent terms: is a transmembrane transporter activity
Child terms with annotated genes: nitrite efflux transmembrane transporter activity (1); L-amino acid efflux transmembrane transporter activity (6); monoatomic cation efflux transmembrane transporter activity (2)
Aspect: molecular function
Evidence codes: IBA biological aspect of ancestor; IDA direct assay; IEA electronic annotation; IGI genetic interaction; IMP mutant phenotype; NAS non-traceable author statement

Genes annotated directly (7):
- eamA (cysteine/O-acetylserine exporter EamA): enables, IMP PMID:10844694; IBA
- ybhF (ABC exporter ATP binding subunit YbhF): enables, IMP PMID:27112147
- eamB (cysteine/O-acetylserine exporter EamB): enables, IMP PMID:12562784
- ybhR (ABC exporter membrane subunit YbhR): enables, IGI with ybhF PMID:27112147
- ybhS (ABC exporter membrane subunit YbhS): enables, IGI with ybhF PMID:27112147
- tolC (outer membrane channel TolC): enables, IMP PMID:2112747; IMP PMID:9822594; IEA; IBA
- tqsA (autoinducer 2 exporter): enables, IMP PMID:16385049

Genes annotated directly: enables, IEA (6):
- acrB (multidrug efflux pump RND permease AcrB)
- acrD (multidrug efflux pump RND permease AcrD)
- acrF (multidrug efflux pump RND permease AcrF)
- cusC (copper/silver export system outer membrane channel)
- mdtF (multidrug efflux pump RND permease MdtF)
- mdtP (putative multidrug efflux pump outer membrane channel)

Genes annotated directly: enables, IBA (6):
acrA, acrE, entS, macA, mdtA, mdtE

Complexes and other annotated entities (2):
- MacAB-TolC ABC transporter complex: enables, IDA PMID:11544226
- Sodium/lithium ABC transporter complex: enables, NAS PMID:32390957

Further genes annotated to more specific terms (9):
alaE lysO narU rhtA rhtB rhtC tdcC tehA zntB
